GO term: antigen processing and presentation of exogenous peptide antigen via MHC class I
Species: Bos taurus
Database: Gene Ontology annotations
Description: The process in which an antigen-presenting cell expresses a peptide antigen of exogenous origin on its cell surface in association with an MHC class I protein complex. The peptide antigen is typically, but not always, processed from a whole protein. Class I here refers to classical class I molecules.
Identifier: GO:0042590
Synonyms: antigen presentation, exogenous antigen via major histocompatibility complex class I; antigen presentation, exogenous antigen via MHC class I; exogenous peptide antigen processing and presentation via MHC class I
Parent terms: is a antigen processing and presentation of peptide antigen via MHC class I; is a antigen processing and presentation of exogenous peptide antigen
Aspect: biological process
Evidence codes: IBA biological aspect of ancestor; IEA electronic annotation; ISS sequence or structural similarity

Genes annotated directly (4):
- MFSD6 (major facilitator superfamily domain containing 6): involved in, IBA
- CLEC4A (C-type lectin domain family 4 member A): involved in, IEA
- IFI30 (IFI30 lysosomal thiol reductase): involved in, IEA; ISS
- MPEG1 (macrophage expressed 1): involved in, ISS
